Module: myeloid, dendritic cell activation via NFkB (I) (M43.0)
Species: Homo sapiens
Database: Blood transcription modules (Li and others, 2014)

Genes (15):
- CD83 (CD83 molecule)
- BCL3 (BCL3 transcription coactivator)
- IL23A (interleukin 23 subunit alpha)
- FUT7 (fucosyltransferase 7)
- CCN2 (cellular communication network factor 2)
- NFKB2 (nuclear factor kappa B subunit 2)
- MAP3K8 (mitogen-activated protein kinase kinase kinase 8)
- CCL5 (C-C motif chemokine ligand 5)
- VCAM1 (vascular cell adhesion molecule 1)
- TNF (tumor necrosis factor)
- ICAM1 (intercellular adhesion molecule 1)
- RELB (RELB proto-oncogene, NF-kB subunit)
- EBI3 (Epstein-Barr virus induced 3)
- SAMSN1 (SAM domain, SH3 domain and nuclear localization signals 1)
- NFKBID (NFKB inhibitor delta)
